molecular function activator activity
Caenorhabditis elegans, Gene Ontology annotations

A molecular function regulator that activates or increases the activity of its target via non-covalent binding that does not result in covalent modification to the target.

Identifier: GO:0140677
Parent terms: is a molecular function regulator activity
Child terms with annotated genes: ATPase activator activity (15); enzyme activator activity (143); signaling receptor activator activity (63); cytoskeletal motor activator activity (1)
Aspect: molecular function
Evidence codes: IDA direct assay

Genes annotated directly (1):
- let-23 (Receptor tyrosine-protein kinase let-23;receptor protein-tyrosine kinase): enables, IDA PMID:29358026

Further genes annotated to more specific terms (219):
ins-2, tbc-8, rlbp-1, tbc-9, smk-1, ccnk-1, rgs-3, rga-3, C04H5.1, gld-3, ins-24, rrc-1, cwn-2, rgs-7, ppfr-1, ins-25, mlt-8, dnj-21, T09B4.2, F25D1.3, mif-4, ins-23, pcn-1, rgs-1, hsp-90,
hgap-1, mnat-1, nkb-3, mom-2, T14E8.2, fbl-1, cwn-1, tag-325, tbc-10, mop-25.1, pes-7, ins-39, smp-1, T26C12.3, tbcd-1, nprl-2, rga-6, ins-31, mob-1, egl-10, cyk-4, cnt-1, fzr-1, rgs-2, acbp-5,
hpo-29, mop-25.3, ncs-1, tbck-1, rgs-4, tom-1, daf-28, ilc-17.1, spv-1, tbc-2, wdr-20, rgs-8.1, fzy-1, rgs-8.2, F56C9.10, lin-3, daf-7, ahsa-1, mes-6, tbc-20, gei-1, dcap-1, ins-7, rgs-10, ins-8,
ced-12, mif-1, ins-5, smp-2, ran-2, ZK688.9, git-1, mtss-1, sec-23, molo-1, ced-3, srgp-1, hum-7, tbc-16, syd-2, egl-20, gapr-1, nlp-15, prx-12, gap-1, tbc-11, T28B8.4, cyy-1, nkb-2, F35B12.10,
ins-15, dnj-15, sbt-1, T04C9.1, pac-1, rin-1, rabn-5, tbc-13, F23H11.4, cnt-2, cks-1, nlp-14, syd-1, rga-9, hen-1, tap-1, ced-9, flp-12, flcn-1, psme-4, ced-4, rgs-9, tig-3, ins-26, rga-8,
eat-17, cra-1, ins-32, gap-2, depd-5, ins-27, rbg-3, chin-1, rbg-1, old-2, tbc-19, mif-3, rpi-2, rga-5, gei-18, ect-2, dbl-1, cit-1.2, famp-1, rnp-8, Y71G12B.27, dnj-13, F53A10.2, gtf-2H4, smap-1,
tbc-3, rict-1, ins-33, mei-2, rheb-1, tig-2, rfgp-1, C44B12.6, ins-28, W01A8.8, wrm-1, dnj-12, csp-2, eat-16, T28B8.3, mob-2, pptr-2, tbc-14, rpn-13, ins-6, mab-20, hgap-2, ins-13, utp-14, bag-1,
let-756, unc-23, ins-3, ins-20, cdka-1, pvf-1, tbc-6, unc-129, ins-29, psme-3, rga-4, cit-1.1, R02C2.1, rgs-6, mop-25.2, lin-44, ntc-1, Y71H2AM.20, tbc-18, sipa-1, ZC168.2, rabx-5, rgs-11, ins-4, rga-2,
rfgp-2, flp-6, cwf-19L1, rga-1, ins-19, tbc-17, ins-37, lgl-1, dnj-19, ins-30, rplp-1, tbc-12, manf-1, mob-3, nkb-1, strd-1, ins-9, mif-2, pptr-1
